Organism: Mus musculus
Source: miEAA, GO Annotations indirect mature

microRNAs (1):
mmu-miR-669n

microRNA set: protein modification by small protein removal (GO:0070646)
